Gene set: cholangiocyte
Species: Homo sapiens
Database: Harmonizome dataset GeneRIF Biological Term Annotations
Description: The epithelial cell that lines the bile ducts; Biliary epithelial cells or cholangiocytes line a complex tree-like 3-dimensional network of conduits within the liver that form the biliary tract. (BRENDA Tissue and Enzyme Source Ontology, BTO_0003164)
Set type: biological term
Association: gene-biological term associations from literature-supported statements describing functions of genes
Measurement: association by literature curation

Genes (9):
- CDC25A (cell division cycle 25A)
- CISH (cytokine inducible SH2 containing protein)
- FASLG (Fas ligand)
- IGF1 (insulin like growth factor 1)
- IL6 (interleukin 6)
- MIR98 (microRNA 98)
- NRAS (NRAS proto-oncogene, GTPase)
- RBP1 (retinol binding protein 1)
- TLR4 (toll like receptor 4)
